Transcription factor: ZNF624 (zinc finger protein 624)
Species: Homo sapiens
Database: ChEA3 tissue library, brain
Content: genes co-expressed with the factor in samples of this tissue

Co-expressed genes (300):
KRTAP24-1, RP11-749H20.3, WTAP, TMEM33, HNRNPH1, CSNK1A1, TECRL, ETNK1, ACSM2A, ALPK1, MRPS18CP6, PHIP, PARP15, SRSF6, NXNL2, DEFB112, CTD-2554C21.2, HTN1, ZNF286A, ARHGAP15, ANKRD10, DELEC1, SOX11, LDHAL6CP, TPH2,
GADL1, GCSAML, FAM76A, ORC4, BCL11A, CFAP69, HTRA4, AKR1B15, ZNF292, TIGD1, CTD-2267D19.7, RP11-153M7.3, RP11-484L7.2, ITGB8, RDH16, SKIC3, SLC30A2, TFPI, AP002962.1, KCNE4, CTCFL, NUP155, INTS6, TTC39CP1, NHSL1,
ARID2, CLN5, TMEM270, EIF4E, CFAP107, CREB5, GALR1, LCLAT1, LINC02898, NFIA, PPIP5K2, PCMTD1, NECTIN4, TMEM236, RP4-635E18.9, TNFRSF9, RP11-453N18.1, MARCKS, TCF4, PATE4, ZNF780A, SPATA6L, ANKRD20A19P, FAM171B, RP1-76C18.1,
ASB4, SLFN12L, GSG1, POU5F2, TMC2, ASB3, RP11-307A17.2, ZC3H11D, ACSM2B, POTEC, RP11-397G17.1, EYS, RP5-1055C14.6, FCRL1, RP11-460G11.2, OCLN, MCOLN3, PTPRVP, PTBP2, PTPN7, RP11-568K15.1, PABPC1P11, TMEM182, SNRPGP10, CRACR2A,
SRSF3, OPHN1, TLK1, ZNF626, IGDCC4, TMEM263, PPP6R3, SOX4, RIN2, ZNF518B, SEC22B, ZNF518A, MAPK1IP1L, FOXG1, SLC5A1, ESR2, AL365202.1, TBL1XR1, PRR4, KRT18P57, MTPAP, RP11-490K7.4, TP53BP1, NIBAN3, SLC35F5,
PRRG4, CHRM5, HTN3, CYSLTR1, REXO1L1P, RANBP17, SLC22A25, TRAPPC3L, PPIL4, RP11-268I9.1, AC009060.1, MCOLN2, AEBP2, FNIP1, GRPEL2, GTSF1, C1orf56, ZDHHC15, TCF23, DDX5, H3-3B, AMD1P4, DPYSL2, ERVW-1, APOL4,
CHD9, WSB1, EPPIN, OLA1P3, MCTP2, AL023806.1, RP11-109N23.5, ZNF638, RP11-386I23.1, PIAS1, EFCAB3, CLK1, MMS22L, ANKRD44, RP5-1000K24.2, CAPZA1, RP13-198D9.4, PDE6A, ZFX, BNIP3L, DUOX2, AKAP13, PRDM14, ARID1B, CLEC4C,
DAAM1, EIF4EP1, ATOSA, CCL28, SAR1B, G6PC1, ABCC9, PAN3, PPP1CB, KLHL33, B3GALT1, TSC22D2, MRPL42, RP11-157L3.11, VNN3P, MTF2, RIMKLB, GLIPR1L2, C4BPB, RP11-286N22.8, PCDHA4, PRKD3, PTEN, NPAP1, RP11-572P18.1,
TOB1, STMN1, RP11-646I6.3, DYNAP, ATP10B, KCNH7, RP11-529H22.1, NFIB, TRA2A, SAR1A, ANKLE1, TOR1AIP2, ZNF814, ZNF559, SCART1, CASP14, IPO5P1, RP11-33B1.1, POGLUT1, MDM4, ZNF969P, KLRD1, IYD, PKD1L2, APELA,
SLC35F1, EFCAB6, THUMPD1, KANSL1, TCAF2, RP11-74M13.4, XRRA1, KIF20B, RP11-368J21.3, ATP8B3, TMTC3, CNOT9, PCDHGA8, MIER1, FBXO48, UBA6, NIPAL1, SYNE2, SYNC, AC008072.1, PDGFC, FMO5, RC3H1, C6orf62, SLC34A2,
OPRM1, MAP1B, CA5B, GGT6, TMEM212, UGT2A1, ZSCAN30, NDE1P2, C3orf70, COLEC11, OR7D2, SULT1C5P, HTR3B, TMPRSS11B, ASTN2, STRN3, TEX9, REV3L, CTD-2301A4.3, ING3, RP11-500M8.7, OLR1, C1QTNF9, LY9, INSL6,
WDR89, FYB2, RP11-44F14.1, PON2, TIA1, MEIOC, AGO1, CPN2, SKIL, IKZF3, CLEC17A, WNK3, MYOM3, GLYATL1P2, PCBD2, FAM111A, ZNF662, ZBTB10, FRYL, PSMC6, RP11-203I2.2, XKR5, SPATA1, EPHA1, RNF125
